Organism: Homo sapiens
Source: Rat Genome Database disease ontology annotations
Evidence codes: IAGP association of genotype and phenotype

Genes annotated directly (1):
- EXT2 (exostosin glycosyltransferase 2): IAGP from ClinVar; IAGP from OMIM; IAGP from ClinVar PMID:10480354; 25 more

Disease: Multiple Exostoses Type II
Hereditary multiple exostoses is an autosomal dominant disorder characterized by multiple exostoses most commonly arising from the juxtaepiphyseal region of the long bones. Multiple hereditary exostoses type II (EXT2) is caused by heterozygous mutation in the gene encoding exostosin-2 (EXT2) on chromosome 11p11. (OMIM)
Identifier: DOID:9003693
Synonyms: EXT2; hereditary multiple exostoses 2; multiple exostoses type 2
Parent terms: is a hereditary multiple exostoses
